Organism: Homo sapiens
Source: Enrichr library CellMarker 2024
Set type: marker genes of a cell type
Resource: http://bio-bigdata.hrbmu.edu.cn/CellMarker/

Genes (10):
CD33 CD34 CD38 CD4 CD8A IL3RA KIT MS4A1 PTPRC THY1

Gene set: Hematopoietic Cell Bone Marrow Human
